perictye, prostate
Homo sapiens, Human Reference Atlas ASCT+B tables

Located in: blood vessel
Organ: prostate
References: doi:10.1002/path.5751

Gene markers (3):
ACTA2, COXFA4L2, GJA4
